Disease: mucopolysaccharidosis II
Species: Danio rerio
Database: Alliance of Genome Resources disease annotations
Description: A mucopolysaccharidosis characterized by a deficiency of the lysosomal enzyme iduronate sulfatase.
Identifier: DOID:12799
Synonyms: deficiency of iduronate-2-sulphatase; Hunter's syndrome; Hunter syndrome; Hunter syndrome, gargoylism; I2S Deficiency; IDS deficiency
Parent terms: is a mucopolysaccharidosis; is a X-Linked Intellectual Developmental Disorders
Evidence codes: IEA electronic annotation; TAS traceable author statement

Associated genes (1):
- ids (iduronate 2-sulfatase): implicated, TAS PMID:28334757; TAS (ia200) PMID:29648648; TAS (ia200) PMID:38627369 | implicated via orthology, IEA based on IDS (Hsa), Ids (Mmu)
